GO term: regulation of gastric motility
Species: Mus musculus
Database: Gene Ontology annotations
Description: Any process that modulates the frequency, rate or extent of gastric motility.
Identifier: GO:1905333
Parent terms: is a regulation of digestive system process
Regulates: regulates gastric motility
Child terms with annotated genes: regulation of gastric emptying (1)
Aspect: biological process
Evidence codes: IEA electronic annotation; ISO sequence orthology

Genes annotated directly (3):
- Ghrl (ghrelin): involved in, ISO
- Tymp (thymidine phosphorylase): involved in, ISO
- Ghsr (growth hormone secretagogue receptor): involved in, ISO; IEA

Further genes annotated to more specific terms (1):
- Nmu (neuromedin U)
